# ZNF671 (zinc finger protein 671)

Organism: Homo sapiens
Source: ChEA3, ARCHS4 co-expression library
Content: the 300 genes whose expression follows the factor's most closely across public RNA-seq samples

Co-expressed genes (300):
LARP7P3, OR2Z1, RSPH6A, REXO1L6P, OPN4, ALG1L1P, PPIAP25, CAPN10, MTND3P6, ICAM5, AFG3L2P1, PPIAP7, RAD51AP1P1, SH3PXD2B, UQCRHP2, PSMD10P3, MZT1P2, DMWD, TATDN2P1, ALOXE3, ADAM20P1, TBCK, KRT8P46, DNASE1, C1QTNF7,
C1GALT1P1, CACNA1I, PPP1R3E, MYH15, LARP1P1, ZBTB46, ZNF366, DIABLO, RAG2, SSU72P1, TRAV24, DDX11L5, ADGRG5, MTCO2P8, MYO1H, SLC27A2, NEK4, KLHL6, GOLGA6L4, ZNF263, WFDC1, SALL4P5, GOLGA6C, TINCR, PPP1R12BP1,
ORAI3, CYFIP2, OR2AF1P, SIRT7, CNOT4P1, CGB7, TBPL2, TTC23, IL16, AFF3, TAS2R4, SLAMF1, HPS5, ZBTB26, OR10G1P, IGLL3P, VAPA, CDC42BPB, UBXN1, HDGF, SUGT1P1, RAD23B, SELL, LRRC59, FGD3,
TAP2, MTERF1, PCGF1, GTF2IP22, EIF4G1, ACSM2B, MYO16, POU6F2, HDLBP, IRF9, MYO1C, SESN3, ANKRD13D, CDH10, SSBP2, TUT1, ZCCHC3, ANKS1B, JPT2, IPO7, TSPYL2, ACAP1, CNOT6L, CD53, PEX11B,
LIMD2, NEU3, ARHGAP30, CTNNA1, RPS3AP35, TRIM68, CD247, ZNF831, MGAT4B, KBTBD11, PTPRF, ZNF559-ZNF177, LARP1, HACE1, RPL7L1P5, CD37, ACTN4, CNOT12, BTN3A3, GPR179, AKNA, ATAT1, RASSF1, MPPED2, HNRNPAB,
TRAV19, AP3M1, KAT5, MYOF, NACC1, S1PR4, STING1, FRG1HP, ZNF248, TBC1D10C, GIPC1, IKZF1, TRBV12-3, GNG12, LMNB2, ZNF337, RBM23, GNG2, MED28P7, RCSD1, ITGB5, VPS11, DLGAP5P1, PTPN6, SUMO2P10,
KIF1C, TRAC, LCMT1, ICAM3, ZNF646P1, ARRDC3, RAC2, GPR174, NHSL3, AK9, PSMB9, GIMAP5, RPL7AP10, MTX3, ZNF107, HCLS1, GIMAP6, IRF2, NLRC5, MTMR8, HLA-E, DAG1, BLCAP, KIZ, CD151,
JAK3, SACK1H, IRAK1, ZNF664, MFNG, RRBP1, PLCB3, DSG2, HSPA8P6, FXYD6, EZH1, ADPRS, RAC1, ACSM2A, B4GALT2, GPR132, RPL23AP6, P4HB, ATP1A1, OR2G2, KPNB1, CLUH, LSP1, IL2RG, CDC42EP1,
BAIAP2L1, GANAB, SEPTIN10, WWC1, ZNF274, PAIP2, NME2, NFE2L1, RBM5, ESRP2, LAMC1, PSMB10, GMFG, APBB1IP, DNM1P17, ZNF841, TESPA1, NIBAN2, RGS19, VARS1, EPHA2, GNA11, CORO1A, AHCY, NOMO2,
KDELR2, RHOH, TOMM20, CMTM4, ZZEF1, LZTFL1, PTPRK, TMEM69, GYG1P3, ZBTB43, ZFP57, SLC27A4, SASH3, FAM30C, TRAFD1, YES1, NFE2, PPP1R14B, ANLN, TERF2IP, SEPTIN6, ZNF391, ARHGDIB, FLNB, EIF5P1,
CCDC144NL, SLC39A7, GCN1, PYCR1, TMC8, LRP5, STAG3L1, MRPL16, FAM120A, ZNF350, NLRC3, SLC4A2, TMEM42, SLC25A10, SDC4, FRAT1, REEP1, CHURC1, ZNF92, PIGB, FKBP10, DAB2IP, CEP170B, RASAL3, CXCR4,
LAMB1, TRAF7, DVL1, ST3GAL1P1, ZNF345, P2RY10, USP4, DHFR, ITGB1, UBE2L6, WDR19, CTNNAL1, AJUBA, INF2, WSB1, TMEM156, SARAF, CFP, ARF3, ZNF79, DIP2C-AS1, NAP1L3, PRAMEF34P, ALYREF, ARFGAP2
